Organism: Homo sapiens
Source: miEAA, miRWalk GO mature

microRNAs (4):
- hsa-miR-335-5p
- hsa-miR-1226-3p
- hsa-miR-33a-5p
- hsa-miR-218-5p

microRNA set: GO0010954 positive regulation of protein processing
